sequence-specific DNA binding (GO:0043565)
Arabidopsis thaliana, miEAA, GO Annotations indirect mature

microRNAs (1):
- ath-miR159a
